Organism: Mus musculus
Source: MSigDB 2026.2.Mm, GO biological process

Members (36):
Map3k7, Mesp2, Pdgfra, Ccr1l1, Hnf4a, Msx2, Smad3, Edn1, P2ry1, Gata4, Ccr1, Mesp1, Stat3, Rela, Nfkb1, Cer1, Sox17, Nfkbia, Msx1, Pla2g10, Ccl7, Epcam, Fgf8, Smad2, Pax6,
T, Gsc, Parp1, Foxa2, Fgf5, Prkca, Neurod1, Dand5, Tlr4, Tbx6, Ikbkb

Set: GOBP_SIGNAL_TRANSDUCTION_INVOLVED_IN_REGULATION_OF_GENE_EXPRESSION
signal transduction involved in regulation of gene expression
Exact source: GO:0023019
